# trigonocephaly

Organism: Homo sapiens
Source: Harmonizome dataset HPO Gene-Disease Associations
Set type: phenotype
Association: gene-phenotype associations by mapping disease genes to disease phenotypes
Measurement: association by data aggregation

Wedge-shaped, or triangular head, with the apex of the triangle at the midline of the forehead and the base of the triangle at the occiput. (Human Phenotype Ontology, HP_0000243)

Genes (17):
- ACTB (actin beta)
- ACTG1 (actin gamma 1)
- ASXL1 (ASXL transcriptional regulator 1)
- C2CD3 (C2 domain containing 3 centriole elongation regulator)
- CD96 (CD96 molecule)
- EFTUD2 (elongation factor Tu GTP binding domain containing 2)
- FGFR1 (fibroblast growth factor receptor 1)
- FGFR2 (fibroblast growth factor receptor 2)
- FREM1 (FRAS1 related extracellular matrix 1)
- GLI3 (GLI family zinc finger 3)
- IL11RA (interleukin 11 receptor subunit alpha)
- MEGF8 (multiple EGF like domains 8)
- PDHX (pyruvate dehydrogenase complex component X)
- PTCH1 (patched 1)
- RB1 (RB transcriptional corepressor 1)
- SRCAP (Snf2 related CREBBP activator protein)
- ZIC2 (Zic family zinc finger 2)

Link: http://compbio.charite.de/hpoweb/showterm?id=HP:0000243
